# Abnormal CNS Glial Cell Morphology MP:0000952

Organism: Mus musculus
Source: Enrichr library MGI Mammalian Phenotype Level 4 2024
Set type: genes associated with a phenotype
Resource: http://www.informatics.jax.org/

Genes (24):
- Ptpn6 (protein tyrosine phosphatase, non-receptor type 6)
- Npc1 (NPC intracellular cholesterol transporter 1)
- Ncam1 (neural cell adhesion molecule 1)
- Igf2bp1 (insulin-like growth factor 2 mRNA binding protein 1)
- Prkn (parkin RBR E3 ubiquitin protein ligase)
- Hgs (HGF-regulated tyrosine kinase substrate)
- Plp1 (proteolipid protein (myelin) 1)
- Cables1 (CDK5 and Abl enzyme substrate 1)
- Cav1 (caveolin 1, caveolae protein)
- Hgsnat (heparan-alpha-glucosaminide N-acetyltransferase)
- Gpr34 (G protein-coupled receptor 34)
- Abcd2 (ATP-binding cassette, sub-family D member 2)
- Dner (delta/notch-like EGF repeat containing)
- Ldlr (low density lipoprotein receptor)
- Il6 (interleukin 6)
- Marveld1 (MARVEL (membrane-associating) domain containing 1)
- Cacna2d2 (calcium channel, voltage-dependent, alpha 2/delta subunit 2)
- Gfap (glial fibrillary acidic protein)
- Acp2 (acid phosphatase 2, lysosomal)
- Mapk8ip3 (mitogen-activated protein kinase 8 interacting protein 3)
- Chd7 (chromodomain helicase DNA binding protein 7)
- Ndst1 (N-deacetylase/N-sulfotransferase (heparan glucosaminyl) 1)
- Cd81 (CD81 antigen)
- Lif (leukemia inhibitory factor)
